nutrient uptake: decreased (L-isoleucine)
Saccharomyces cerevisiae S288C, Saccharomyces Genome Database phenotype annotations

Parent terms: is a nutrient uptake: decreased

Genes whose perturbation gives this phenotype (1):
- STP1 (Stp1p): unspecified, classical genetics PMID:1803818
